# GO0007004 telomere maintenance via telomerase

Organism: Homo sapiens
Source: miEAA, miRWalk GO mature

microRNAs (36):
- hsa-miR-30a-5p
- hsa-miR-590-3p
- hsa-miR-18a-3p
- hsa-miR-100-5p
- hsa-miR-93-5p
- hsa-miR-124-3p
- hsa-miR-484
- hsa-miR-27a-3p
- hsa-miR-324-3p
- hsa-miR-1296-5p
- hsa-miR-155-5p
- hsa-miR-331-3p
- hsa-miR-375-3p
- hsa-miR-210-3p
- hsa-miR-766-3p
- hsa-miR-182-5p
- hsa-miR-373-3p
- hsa-miR-26b-5p
- hsa-miR-935
- hsa-miR-96-5p
- hsa-miR-92a-3p
- hsa-miR-498-5p
- hsa-miR-34a-5p
- hsa-miR-130b-3p
- hsa-let-7b-5p
- hsa-miR-138-5p
- hsa-let-7e-5p
- hsa-miR-3157-5p
- hsa-miR-15b-5p
- hsa-miR-346
- hsa-miR-335-5p
- hsa-miR-1-3p
- hsa-miR-222-3p
- hsa-miR-125b-5p
- hsa-miR-193b-3p
- hsa-miR-16-5p
